Organism: Homo sapiens
Source: Enrichr library CellMarker Augmented 2021
Set type: marker genes of a cell type
Resource: http://biocc.hrbmu.edu.cn/CellMarker/

Genes (101):
BRSK2, UNC13A, FAXC, GRIA2, ABCG4, CNTN2, BRINP1, TMEM59L, RBFOX3, SCRT1, DPYSL5, KIF1A, CRMP1, ST8SIA3, CCDC177, KCTD16, TYRO3, EFR3B, SULT4A1, GDAP1L1, SYT4, TUBB3, STMN2, TMEM151A, OPCML,
CHD5, CPT1C, HRH3, TTC9B, SNAP25, MEIS3, DNM1, CHN1, ATCAY, PLPPR5, CACNG7, NXPH1, NYAP1, CELF5, TAGLN3, JPH3, SNCB, CDK5R2, GABRA5, ADGRA1, GABRG2, MAP1B, BRSK1, NMNAT2, NDRG4,
STXBP1, KCNC1, MAP2, DCLK1, TMEM179, TMEM151B, SLITRK1, CERS1, ARNT2, MGAT5B, INA, SRRM3, CAMKV, MAPK8IP2, ELAVL2, LHFPL4, SHC3, BSN, REEP2, CACNA1B, KIF3C, ACTL6B, CLVS2, MAPK8IP1, SH3GL2,
PHYHIP, TUBB2B, NCAN, RIMS4, ELAVL3, HPCA, STMN4, CASKIN1, FBLL1, ASTN1, KCNQ2, CPLX2, SYT1, KIF5A, ABI2, KIAA1549L, C11orf87, ERC2, CELF3, ZDHHC22, GAP43, FAM171B, PNMA2, APLP1, SLC8A2,
SNAP91

Set: Neuron:Adipose Tissue
